GO term: PAM complex, Tim23 associated import motor
Species: Dictyostelium discoideum
Database: Gene Ontology annotations
Description: Protein complex located on the matrix side of the mitochondrial inner membrane and associated with the TIM23 mitochondrial import inner membrane translocase complex (GO:0005744); ATPase motor activity to drive import of proteins into the mitochondrial matrix.
Identifier: GO:0001405
Synonyms: mitochondrial import motor; PAM complex; pre-sequence translocase-associated import motor; presequence translocase-associated import motor
Parent terms: is a inner mitochondrial membrane protein complex; part of TIM23 mitochondrial import inner membrane translocase complex; part of mitochondrial matrix
Aspect: cellular component
Evidence codes: IBA biological aspect of ancestor; ISS sequence or structural similarity

Genes annotated directly (3):
- dnajc19 (mitochondrial import inner membrane translocase subunit 14): part of, IBA
- grpE (molecular chaperone): part of, ISS; IBA
- timm16 (mitochondrial import inner membrane translocase subunit 16): part of, IBA
